Organism: Homo sapiens
Source: Harmonizome dataset GO Biological Process Annotations 2015
Set type: biological process

Genes (7):
- KDM7A (lysine demethylase 7A)
- KDM2A (lysine demethylase 2A)
- KDM4A (lysine demethylase 4A)
- KDM8 (lysine demethylase 8 (putative))
- RIOX1 (ribosomal oxygenase 1)
- KDM2B (lysine demethylase 2B)
- PHF8 (PHD finger protein 8)

Gene list: histone h3-k36 demethylation
The modification of histone H3 by the removal of a methyl group from lysine at position 36 of the histone. (Gene Ontology, GO_0070544)
Link: http://amigo.geneontology.org/amigo/term/GO:0070544
